Set: IGFBP4
Species: Homo sapiens
Database: Harmonizome dataset Pathway Commons Protein-Protein Interactions
Description: insulin-like growth factor binding protein 4. This gene is a member of the insulin-like growth factor binding protein (IGFBP) family and encodes a protein with an IGFBP domain and a thyroglobulin type-I domain. The protein binds both insulin-like growth factors (IGFs) I and II and circulates in the plasma in both glycosylated and non-glycosylated forms. Binding of this protein prolongs the half-life of the IGFs and alters their interaction with cell surface receptors. [provided by RefSeq, Jul 2008] (NCBI Entrez Gene Database, 3487)
Link: http://www.ncbi.nlm.nih.gov/gene/3487
Set type: interacting protein
Association: protein-protein associations from low-throughput or high-throughput protein-protein interaction data
Measurement: association by data aggregation

Genes (11):
- CTSD (cathepsin D)
- HK2 (hexokinase 2)
- HK3 (hexokinase 3)
- IGF1 (insulin like growth factor 1)
- IGF2 (insulin like growth factor 2)
- KDM1A (lysine demethylase 1A)
- LRP6 (LDL receptor related protein 6)
- PAPPA (pappalysin 1)
- PAPPA2 (pappalysin 2)
- SUV39H1 (SUV39H1 histone lysine methyltransferase)
- TF (transferrin)
